GO term: kainate selective glutamate receptor activity
Species: Gallus gallus
Database: Gene Ontology annotations
Description: An ionotropic glutamate receptor activity that exhibits fast gating by glutamate, acts by opening a cation channel permeable to sodium and potassium, and for which kainate is an agonist.
Identifier: GO:0015277
Parent terms: is a glutamate-gated receptor activity; is a potassium channel activity; is a ligand-gated sodium channel activity
Aspect: molecular function
Evidence codes: IBA biological aspect of ancestor; IEA electronic annotation

Genes annotated directly (3):
- GRIK4 (glutamate ionotropic receptor kainate type subunit 4): enables, IBA
- GRIK3 (glutamate ionotropic receptor kainate type subunit 3): enables, IBA; IEA
- GRIK1 (glutamate ionotropic receptor kainate type subunit 1): enables, IBA
